# Advanced Laryngeal Squamous Cell Carcinoma

Organism: Homo sapiens
Source: DisGeNET, all sources
Class: Neoplastic Process

Score below 0.1, mostly text-mined (8):
BCL2, CDKN2A, CTSB, GNAS, NRAS, PCNA, TP53, SLC7A5

UMLS: C4727687
